microRNA set: Necrosis
Species: Mus musculus
Database: miEAA, miRWalk Diseases mature

microRNAs (5):
mmu-miR-128-3p, mmu-miR-27b-3p, mmu-miR-298-5p, mmu-miR-155-5p, mmu-miR-351-5p
